Gene set: PMC8017594-LSA-2019-00332 Table S1 Table 12.Xls-19P13 Overlap Rifatbegovic2018-DCX-KD DTC CHR19p13 Overlap AR
Species: Homo sapiens
Database: Enrichr library Rummagene transcription factors
Study: PMC8017594
Set type: gene sets mined from supplementary tables of open-access papers
Resource: https://rummagene.com/

Genes (17):
SUGP2, CLPP, WDR18, SGTA, CDC34, SAFB2, ABHD17A, CSNK1G2, SH3GL1, CACTIN, MAP2K2, DUS3L, DDX39A, UQCR11, FKBP8, RPS28, MBD3
